glycine-tRNA ligase activity
Drosophila melanogaster, Gene Ontology annotations

Catalysis of the reaction: ATP + glycine + tRNA(Gly) = AMP + diphosphate + glycyl-tRNA(Gly).

Identifier: GO:0004820
Synonyms: glycyl-tRNA synthetase activity
Parent terms: is a aminoacyl-tRNA ligase activity
Aspect: molecular function
Evidence codes: IBA biological aspect of ancestor; IEA electronic annotation; ISS sequence or structural similarity; TAS traceable author statement

Genes annotated directly (1):
- GlyRS (Glycyl-tRNA synthetase): enables, TAS PMID:26761199; IEA; ISS; IBA
